# Radiation Damage

Organism: Homo sapiens
Source: Enrichr library DisGeNET
Set type: genes associated with a disease
Resource: https://www.disgenet.org

Genes (13):
ATM, CD59, EGF, FANCD2, H2AX, HSPA5, IDH1, IL1B, POLB, SIRT1, TNF, TP53, XRS
